GO0006687 glycosphingolipid metabolic process
Homo sapiens, miEAA, miRWalk GO mature

microRNAs (49):
hsa-let-7a-5p, hsa-let-7b-5p, hsa-let-7e-5p, hsa-miR-1-3p, hsa-miR-101-3p, hsa-miR-106b-5p, hsa-miR-122-5p, hsa-miR-1229-3p, hsa-miR-124-3p, hsa-miR-128-3p, hsa-miR-1296-5p, hsa-miR-130a-3p, hsa-miR-130b-3p, hsa-miR-146b-5p, hsa-miR-148b-3p, hsa-miR-149-5p, hsa-miR-155-5p, hsa-miR-16-5p, hsa-miR-17-5p, hsa-miR-181c-5p, hsa-miR-186-5p, hsa-miR-191-5p, hsa-miR-19a-3p, hsa-miR-19b-3p, hsa-miR-20a-5p,
hsa-miR-218-5p, hsa-miR-221-3p, hsa-miR-222-3p, hsa-miR-224-5p, hsa-miR-23a-3p, hsa-miR-23b-3p, hsa-miR-26b-5p, hsa-miR-296-5p, hsa-miR-30a-5p, hsa-miR-324-3p, hsa-miR-331-3p, hsa-miR-335-5p, hsa-miR-339-5p, hsa-miR-365a-3p, hsa-miR-375-3p, hsa-miR-455-3p, hsa-miR-503-5p, hsa-miR-504-5p, hsa-miR-615-3p, hsa-miR-769-5p, hsa-miR-92a-3p, hsa-miR-93-5p, hsa-miR-941, hsa-miR-98-5p
